KLHL3
Homo sapiens, miEAA, NPInter mature

microRNAs (20):
hsa-miR-1225-3p hsa-miR-130a-3p hsa-miR-1322 hsa-miR-1914-3p hsa-miR-199a-5p hsa-miR-199b-5p hsa-miR-219a-5p hsa-miR-28-3p hsa-miR-3123 hsa-miR-3129-5p hsa-miR-335-3p hsa-miR-4269 hsa-miR-485-3p hsa-miR-532-3p hsa-miR-539-5p hsa-miR-548d-3p hsa-miR-586 hsa-miR-590-3p hsa-miR-607 hsa-miR-620
